Set: pcdh12
Species: Homo sapiens
Database: Harmonizome dataset GeneRIF Biological Term Annotations
Description: protocadherin 12. This gene belongs to the protocadherin gene family, a subfamily of the cadherin superfamily. The encoded protein consists of an extracellular domain containing 6 cadherin repeats, a transmembrane domain and a cytoplasmic tail that differs from those of the classical cadherins. The gene localizes to the region on chromosome 5 where the protocadherin gene clusters reside. The exon organization of this transcript is similar to that of the gene cluster transcripts, notably the first large exon, but no significant sequence homology exists. The function of this cellular adhesion protein is undetermined but mouse protocadherin 12 does not bind catenins and appears to have no affect on cell migration or growth. [provided by RefSeq, Jul 2008] (NCBI Entrez Gene Database, 51294)
Set type: biological term
Association: gene-biological term associations from literature-supported statements describing functions of genes
Measurement: association by literature curation

Genes (2):
ADAM10, PCDH12
